Organism: Rattus norvegicus
Source: Gene Ontology annotations
Aspect: biological process
Evidence codes: IEA electronic annotation; ISO sequence orthology; ISS sequence or structural similarity

Genes annotated directly (8):
- Bmp2 (bone morphogenetic protein 2): involved in, ISO
- Stra6 (signaling receptor and transporter of retinol STRA6): involved in, ISO
- Bmp4 (bone morphogenetic protein 4): involved in, ISS; ISO
- Tcf21 (transcription factor 21): acts upstream of or within, ISO | involved in, ISS
- Bmpr2 (bone morphogenetic protein receptor type 2): involved in, ISO
- Foxf1 (forkhead box F1): involved in, IEA; ISO
- Errfi1 (ERBB receptor feedback inhibitor 1): involved in, ISS; IEA; ISO
- Wfdc2 (WAP four-disulfide core domain 2): involved in, ISS; ISO

Genes annotated directly: acts upstream of or within, ISO (5):
- Id1 (inhibitor of DNA binding 1)
- Ift88 (intraflagellar transport 88)
- Igf1 (insulin-like growth factor 1)
- Lif (LIF, interleukin 6 family cytokine)
- Vegfa (vascular endothelial growth factor A)

GO term: lung vasculature development
The biological process whose specific outcome is the progression of a lung vasculature from an initial condition to its mature state. This process begins with the formation of the lung vasculature and ends with the mature structure. The lung vasculature is composed of the tubule structures that carry blood or lymph in the lungs.
Identifier: GO:0060426
Synonyms: pulmonary vasculature development
Parent terms: is a vasculature development; part of lung development
